# Kohlschutter-Tonz syndrome

Organism: Saccharomyces cerevisiae S288C
Source: Alliance of Genome Resources disease annotations
Evidence codes: IEA electronic annotation; ISS sequence or structural similarity

A syndrome characterized by severe global developmental delay, early-onset intractable seizures, spasticity, and amelogenesis imperfecta that has material basis in homozygous or compound heterozygous mutation in ROGDI on chromosome 16p13.3.

Associated genes (9):
- PHO91 (Pho91p): implicated via orthology, IEA based on Indy (Dme)
- RAV2 (Rav2p): implicated, ISS based on ROGDI (Hsa) PMID:40049412 | implicated via orthology, IEA based on ROGDI (Hsa), Rogdi (Mmu)
- PHO90 (SPX domain-containing inorganic phosphate transporter): implicated via orthology, IEA based on Indy (Dme)
- IDH1 (isocitrate dehydrogenase (NAD(+)) IDH1): implicated via orthology, IEA based on Idh3g (Dme)
- DAL5 (allantoate permease): implicated via orthology, IEA based on VGlut1 (Dme)
- PHO87 (SPX domain-containing inorganic phosphate transporter): implicated via orthology, IEA based on Indy (Dme)
- THI73 (Thi73p): implicated via orthology, IEA based on VGlut1 (Dme)
- SOA1 (Soa1p): implicated via orthology, IEA based on VGlut1 (Dme)
- TNA1 (Tna1p): implicated via orthology, IEA based on VGlut1 (Dme)

Identifier: DOID:0111668
Synonyms: amelocerebrohypohidrotic syndrome; epilepsy and yellow teeth; epilepsy-dementia-amelogenesis imperfecta; epilepsy-dementia-amelogenesis imperfecta syndrome; epilepsy, dementia, and amelogenesis imperfecta; Kohlschutter's syndrome
Parent terms: is a autosomal recessive disease; is a dementia; is a epilepsy; is a amelogenesis imperfecta; is a syndrome
